platelet dense granule organization
Mus musculus, Gene Ontology annotations

A process that is carried out at the cellular level which results in the assembly, arrangement of constituent parts, or disassembly of a platelet dense granule. A platelet dense granule is an electron-dense granule occurring in blood platelets that stores and secretes adenosine nucleotides and serotonin. They contain a highly condensed core consisting of serotonin, histamine, calcium, magnesium, ATP, ADP, pyrophosphate and membrane lysosomal proteins.

Identifier: GO:0060155
Synonyms: platelet dense granule organisation
Parent terms: is a secretory granule organization
Aspect: biological process
Evidence codes: IBA biological aspect of ancestor; IEA electronic annotation; IMP mutant phenotype; ISO sequence orthology; NAS non-traceable author statement

Genes annotated directly (23):
- Bloc1s6 (biogenesis of lysosomal organelles complex-1, subunit 6, pallidin): involved in, IMP PMID:32929010
- Hps1 (HPS1, biogenesis of lysosomal organelles complex 3 subunit 1): involved in, NAS PMID:20048159
- Hps3 (HPS3, biogenesis of lysosomal organelles complex 2 subunit 1): involved in, NAS PMID:23247405
- Hps5 (HPS5, biogenesis of lysosomal organelles complex 2 subunit 2): involved in, NAS PMID:23247405
- Hps6 (HPS6, biogenesis of lysosomal organelles complex 2 subunit 3): involved in, NAS PMID:23247405
- Ap1b1 (adaptor protein complex AP-1, beta 1 subunit): involved in, NAS PMID:23247405
- Ap1s3 (adaptor-related protein complex AP-1, sigma 3): involved in, NAS PMID:23247405
- Ap1m1 (adaptor-related protein complex AP-1, mu subunit 1): involved in, NAS PMID:23247405
- Ap3b1 (adaptor-related protein complex 3, beta 1 subunit): acts upstream of or within, IMP PMID:9931340 | involved in, NAS PMID:23247405
- Ap3d1 (adaptor-related protein complex 3, delta 1 subunit): involved in, NAS PMID:23247405
- Abca1 (ATP-binding cassette, sub-family A member 1): involved in, IEA; ISO
- Dtnbp1 (dystrobrevin binding protein 1): acts upstream of or within, IMP PMID:1936982 | involved in, IBA
- Bloc1s3 (biogenesis of lysosomal organelles complex-1, subunit 3): acts upstream of or within, IMP PMID:15265785
- Hps4 (HPS4, biogenesis of lysosomal organelles complex 3 subunit 2): involved in, NAS PMID:20048159
- Unc13d (unc-13 homolog D): involved in, IMP PMID:32929010
- Ap3s2 (adaptor-related protein complex 3, sigma 2 subunit): involved in, NAS PMID:23247405
- Rab38 (RAB38, member RAS oncogene family): involved in, ISO; IEA
- Slc35d3 (solute carrier family 35, member D3): involved in, IMP PMID:17062724; IMP PMID:22611153
- Ap3m1 (adaptor-related protein complex 3, mu 1 subunit): involved in, NAS PMID:23247405
- Ap3s1 (adaptor-related protein complex 3, sigma 1 subunit): involved in, NAS PMID:23247405
- Ap1s2 (adaptor-related protein complex 1, sigma 2 subunit): involved in, NAS PMID:23247405
- Ap1g1 (adaptor protein complex AP-1, gamma 1 subunit): involved in, NAS PMID:23247405
- Ap1s1 (adaptor protein complex AP-1, sigma 1): involved in, NAS PMID:23247405

Complexes and other annotated entities (7):
- BLOC-2 complex: involved in, NAS PMID:23247405
- BLOC-3 complex: involved in, NAS PMID:20048159
- Ubiquitous AP-1 Adaptor complex, sigma1a variant: involved in, NAS PMID:23247405
- Ubiquitous AP-1 Adaptor complex, sigma1b variant: involved in, NAS PMID:23247405
- Ubiquitous AP-1 Adaptor complex, sigma1c variant: involved in, NAS PMID:23247405
- Ubiquitous AP-3 Adaptor complex, sigma3a variant: involved in, NAS PMID:23247405
- Ubiquitous AP-3 Adaptor complex, sigma3b variant: involved in, NAS PMID:23247405
